# Congenital Contractural Arachnodactyly

Organism: Homo sapiens
Source: Harmonizome dataset DisGeNET Gene-Disease Associations
Set type: disease
Association: gene-disease associations curated from genetic association studies
Measurement: genetic association by data aggregation from genome-wide association and other genetic association studies

Genes (472):
ABCA1, ABCB1, ABCC2, ABCC3, ABCG1, ACCS, ACKR3, ACOT7, ACSS2, ACTB, ACTBL2, ACTG1, ACTG2, ACTN4, ADAM17, AFAP1, AGFG1, AGR2, AGTR2, AGXT, AICDA, AKIRIN2, AKT1, AKT2, ALB,
ALDH1A3, ALOX15, ALOX5, ALPP, ANG, ANXA1, ANXA10, ANXA5, APEX1, APLN, APLNR, APRT, ARHGAP24, ARID1A, ASPH, ASRGL1, ASS1, ATRNL1, BAP1, BAX, BCL2, BCL9, BIRC5, BRAF, BSG,
CA14, CASP3, CASP8, CASP9, CAT, CBX5, CCDC25, CCK, CCL27, CCNB1, CCND1, CCND2, CD14, CD163, CD274, CD44, CD47, CDH1, CDHR2, CDK1, CDK4, CDK7, CDKN1A, CDKN2A, CDX2,
CEACAM3, CEACAM5, CEACAM7, CES2, CHI3L1, CILK1, CLTC, CMA1, COL11A2, COL1A1, COL1A2, COL6A3, CRYBB2, CSF1R, CSNK2B, CTNNB1, CTSB, CTSL, CUL4B, CXCL12, CXCL8, CXCR4, CYP19A1, CYP1A2, DCAF1,
DCTN6, DDX53, DICER1, DNAJB1, DNAJB5, DNER, DNMT1, DPY30, DPYD, E2F2, EBF1, ECEL1, ECM1, EED, EFNA1, EGFR, EIF4EBP1, ELAVL2, ELK1, EMP1, ENO1, EPCAM, EPHB2, ERBB2, ERBB4,
EREG, ERO1A, ESD, ETV4, EZH2, F2R, F2RL1, F2RL3, FABP4, FBN1, FBN2, FBP1, FBXW7, FCGR3A, FCGR3B, FFAR4, FGF10, FGF19, FGF7, FGFR1, FGFR2, FGFR4, FHL5, FILIP1L, FKBP4,
FOXM1, FUT1, GABPA, GADD45B, GATA1, GATA5, GATA6, GDE1, GGT1, GGTLC3, GLS, GNAS, GNB3, GP2, GPBAR1, GPC3, GPNMB, GPT, GRN, GSK3B, GTF2H4, HAMP, HDAC2, HDAC3, HES1,
HGD, HGF, HHEX, HIF1A, HIF3A, HK2, HMGA1, HMGA2, HMOX1, HNRNPK, HOXD9, HSDL2, HSP90AA1, HTATIP2, ICAM1, IDH1, IDH2, IFI27, IFNG, IGF1, IGF2, IGFBP7, IL10, IL13, IL17A,
IL1B, IL22, IL33, IL34, IL6, ITGB4, ITPR3, KAT5, KDR, KLHL1, KLHL21, KLRC4-KLRK1, KLRK1, KMT2A, KMT2C, KRAS, KRT19, LAMC2, LAMP1, LASP1, LCK, LCN2, LDHA, LGALS1, LGALS3,
LOX, LOXL2, LRG1, LTA, LUM, MACC1, MALT1, MAML1, MAP2K7, MAPK1, MAPK3, MAPK8, MARCKS, MCAT, MCL1, MCM3AP, MCTS1, MEN1, MET, METAP2, MFAP1, MFAP5, MGMT, MICA, MMP9,
MORC2, MRC1, MSLN, MST1R, MT-CO2, MTA1, MTHFR, MUC1, MUC2, MUC5AC, MUTYH, MYC, NAT1, NAT10, NAT2, NEIL1, NF2, NFE2L2, NFKB2, NOS3, NOTCH1, NOTCH3, NQO1, NR0B2, NR1H4,
NR4A3, NRP1, NTS, NUDT1, OGG1, ONECUT1, OPCML, ORM2, OSBP2, OSBPL7, OSBPL8, OSCP1, PAFAH1B1, PAK3, PAK4, PARP1, PAWR, PBRM1, PCNA, PDCD1, PDCD4, PDF, PDGFA, PDGFD, PDGFRA,
PDGFRB, PDIK1L, PDK3, PDLIM3, PDX1, PECAM1, PEG3, PI15, PIK3CA, PIK3CB, PIK3CD, PIK3CG, PKD2, PKM, PLA2G15, PLA2G4A, PLA2G7, PLAU, PLG, PLK1, PLK3, POLD1, POMC, POSTN, POTEM,
POU2F1, POU5F1, PPARG, PPFIBP2, PPIA, PPP3CA, PRDM2, PRIMA1, PRKAR1A, PRKAR2B, PRLH, PROM1, PSG2, PSIP1, PSMD10, PSMD9, PTEN, PTGES, PTGS2, PTK2B, PTPN11, PTPN6, PTTG1, PVR, QRSL1,
RAB7A, RAB7B, RAC1, RARB, RARG, RASSF1, RECK, RIPK1, RNF43, ROBO2, ROS1, RPAIN, RPSA, RUNX3, S100A2, S100A6, S100A8, S100A9, S1PR2, SALL3, SCP2, SELENOK, SEMA4D, SEPTIN4, SERPINA3,
SERPINB2, SERPINE1, SETD1A, SETDB1, SFRP1, SIRT2, SIRT3, SIRT7, SKP2, SLC15A1, SLC16A1, SLC22A1, SLC22A3, SLC29A1, SLC3A2, SLC4A1, SLC7A11, SLC7A5, SLPI, SMAD4, SMUG1, SNAI1, SOCS3, SOD2, SOX17,
SOX2, SOX4, SOX9, SPHK1, SPP1, SRA1, SRRT, STAT1, STAT3, STK11, SUZ12, SYCE1L, TAC1, TACC3, TACR1, TACSTD2, TBC1D9, TCF21, TEK, TET1, TF, TFF1, TFF2, TFF3, TFRC,
TGFB1, TGFB2, TGFBR2, TICAM2, TIMP3, TLR4, TMED7, TMED7-TICAM2, TMSB10, TNF, TNFRSF10C, TNFSF10, TNNI2, TNNI3K, TP53, TP53I3, TP73, TPD52, TPM1, TPT1, TREM1, TRIM59, TSPAN1, TUG1, TWIST1,
TXN, TYMS, UCHL1, UNG, VCL, VDR, VEGFA, VIM, WDHD1, WDR20, WWTR1, XIAP, XRCC1, YAP1, YBX1, ZBTB7A, ZEB1, ZHX1, ZNF423, ZNF703, ZNRD2, ZSCAN18

Link: https://www.disgenet.org/browser/0/1/0/C0220668
